Organism: Homo sapiens
Source: Enrichr library GeDiPNet 2023
Set type: genes associated with a disease
Resource: http://gedipnet.bicnirrh.res.in/

Genes (61):
- ABCD1 (ATP binding cassette subfamily D member 1)
- ALG1 (ALG1 chitobiosyldiphosphodolichol beta-mannosyltransferase)
- ASPM (assembly factor for spindle microtubules)
- BUB1B (BUB1 mitotic checkpoint serine/threonine kinase B)
- CASK (calcium/calmodulin dependent serine protein kinase)
- CEP63 (centrosomal protein 63)
- CLPB (ClpB family mitochondrial disaggregase)
- CPAP (centrosome assembly and centriole elongation protein)
- CTNNB1 (catenin beta 1)
- DARS1 (aspartyl-tRNA synthetase 1)
- DHCR7 (7-dehydrocholesterol reductase)
- DISC1 (DISC1 scaffold protein)
- DNM1L (dynamin 1L)
- DNMT3A (DNA methyltransferase 3 alpha)
- DONSON (DNA replication fork stabilization factor DONSON)
- DYNC1H1 (dynein cytoplasmic 1 heavy chain 1)
- EOMES (eomesodermin)
- ERCC6 (ERCC excision repair 6, chromatin remodeling factor)
- FIG4 (FIG4 phosphoinositide 5-phosphatase)
- FOXG1 (forkhead box G1)
- FRMD4A (FERM domain containing 4A)
- GRIN2A (glutamate ionotropic receptor NMDA type subunit 2A)
- H4C3 (H4 clustered histone 3)
- KCNQ1 (potassium voltage-gated channel subfamily Q member 1)
- KIF2A (kinesin family member 2A)
- KIF5C (kinesin family member 5C)
- KIFBP (kinesin family binding protein)
- MFSD2A (MFSD2 lysolipid transporter A, lysophospholipid)
- MIR17HG (miR-17-92a-1 cluster host gene)
- MTM1 (myotubularin 1)
- NDE1 (nudE neurodevelopment protein 1)
- ORC1 (origin recognition complex subunit 1)
- PHGDH (phosphoglycerate dehydrogenase)
- PIGH (phosphatidylinositol glycan anchor biosynthesis class H)
- PLK4 (polo like kinase 4)
- PNKP (polynucleotide kinase 3'-phosphatase)
- POMT1 (protein O-mannosyltransferase 1)
- PQBP1 (polyglutamine binding protein 1)
- PSAT1 (phosphoserine aminotransferase 1)
- RBBP8 (RB binding protein 8, endonuclease)
- RNF13 (ring finger protein 13)
- RTTN (rotatin)
- SIN3A (SIN3 transcription regulator family member A)
- SLC2A1 (solute carrier family 2 member 1)
- SMARCAL1 (SNF2 related chromatin remodeling annealing helicase 1)
- STAMBP (STAM binding protein)
- TAF13 (TATA-box binding protein associated factor 13)
- TBCD (tubulin folding cofactor D)
- TCF4 (transcription factor 4)
- TRAIP (TRAF interacting protein)
- TRIO (trio Rho guanine nucleotide exchange factor)
- TSEN2 (tRNA splicing endonuclease subunit 2)
- TSEN34 (tRNA splicing endonuclease subunit 34)
- TSEN54 (tRNA splicing endonuclease subunit 54)
- TUBB3 (tubulin beta 3 class III)
- TUBG1 (tubulin gamma 1)
- TXN2 (thioredoxin 2)
- VAC14 (VAC14 component of PIKFYVE complex)
- WDR62 (WD repeat domain 62)
- ZC4H2 (zinc finger C4H2-type containing)
- ZMPSTE24 (zinc metallopeptidase STE24)

Set: Congenital Microcephaly
